positive regulation of neuroinflammatory response
Gallus gallus, Gene Ontology annotations

Any process that activates or increases the frequency, rate or extent of neuroinflammatory response.

Identifier: GO:0150078
Parent terms: is a positive regulation of inflammatory response; is a regulation of neuroinflammatory response
Regulates: positively regulates neuroinflammatory response
Child terms with annotated genes: positive regulation of microglial cell activation (3)
Aspect: biological process
Evidence codes: IEA electronic annotation

Genes annotated directly (1):
- MAPK3 (mitogen-activated protein kinase 3): involved in, IEA

Further genes annotated to more specific terms (3):
STAP1 TREM2 TTBK1
